# BL7446 (ZNF777)

Organism: Homo sapiens
Source: Harmonizome dataset NURSA Protein Complexes
Set type: protein complex
Association: protein-protein complex associations by identification of protein in complex recovered using IP-MS
Measurement: protein complex by immuno-precipitation followed by mass spectrometry

Genes (92):
- ACTG1 (actin gamma 1)
- AFF4 (ALF transcription elongation factor 4)
- APAF1 (apoptotic peptidase activating factor 1)
- ARHGAP17 (Rho GTPase activating protein 17)
- ARHGEF6 (Rac/Cdc42 guanine nucleotide exchange factor 6)
- ARHGEF7 (Rho guanine nucleotide exchange factor 7)
- ARL1 (ARF like GTPase 1)
- C2orf78 (chromosome 2 open reading frame 78)
- CCT3 (chaperonin containing TCP1 subunit 3)
- CCT4 (chaperonin containing TCP1 subunit 4)
- CCT6A (chaperonin containing TCP1 subunit 6A)
- CD2AP (CD2 associated protein)
- COPZ1 (coat protein complex I subunit zeta 1)
- DNM3 (dynamin 3)
- DYNLL1 (dynein light chain LC8-type 1)
- DYNLL2 (dynein light chain LC8-type 2)
- EDC4 (enhancer of mRNA decapping 4)
- EEF1A1 (eukaryotic translation elongation factor 1 alpha 1)
- EEF1A2 (eukaryotic translation elongation factor 1 alpha 2)
- EIF4A2 (eukaryotic translation initiation factor 4A2)
- EML3 (EMAP like 3)
- FHL2 (four and a half LIM domains 2)
- FHL3 (four and a half LIM domains 3)
- FRMD7 (FERM domain containing 7)
- GAPDH (glyceraldehyde-3-phosphate dehydrogenase)
- GIT1 (GIT ArfGAP 1)
- GIT2 (GIT ArfGAP 2)
- GTF2I (general transcription factor IIi)
- GTF2IRD1 (GTF2I repeat domain containing 1)
- HMBOX1 (homeobox containing 1)
- HSP90AA1 (heat shock protein 90 alpha family class A member 1)
- HSP90AB1 (heat shock protein 90 alpha family class B member 1)
- HSP90B1 (heat shock protein 90 beta family member 1)
- HSPA1B (heat shock protein family A (Hsp70) member 1B)
- HSPA1L (heat shock protein family A (Hsp70) member 1 like)
- HSPA2 (heat shock protein family A (Hsp70) member 2)
- HSPA5 (heat shock protein family A (Hsp70) member 5)
- HSPA6 (heat shock protein family A (Hsp70) member 6)
- HSPA8 (heat shock protein family A (Hsp70) member 8)
- HSPB1 (heat shock protein family B (small) member 1)
- HSPD1 (heat shock protein family D (Hsp60) member 1)
- IPO5 (importin 5)
- KCTD20 (potassium channel tetramerization domain containing 20)
- KCTD3 (potassium channel tetramerization domain containing 3)
- KDM1A (lysine demethylase 1A)
- KDM5C (lysine demethylase 5C)
- KIF23 (kinesin family member 23)
- LMNA (lamin A/C)
- LRRC40 (leucine rich repeat containing 40)
- LYZ (lysozyme)
- MAD1L1 (mitotic arrest deficient 1 like 1)
- MED21 (mediator complex subunit 21)
- MLLT3 (MLLT3 super elongation complex subunit)
- NCAPD3 (non-SMC condensin II complex subunit D3)
- NCAPH2 (non-SMC condensin II complex subunit H2)
- PAK1 (p21 (RAC1) activated kinase 1)
- PAK2 (p21 (RAC1) activated kinase 2)
- PATL1 (PAT1 homolog 1, processing body mRNA decay factor)
- PCBP1 (poly(rC) binding protein 1)
- PCBP2 (poly(rC) binding protein 2)
- PCMT1 (protein-L-isoaspartate (D-aspartate) O-methyltransferase)
- PRDX1 (peroxiredoxin 1)
- PTBP1 (polypyrimidine tract binding protein 1)
- PUF60 (poly(U) binding splicing factor 60)
- RFC4 (replication factor C subunit 4)
- RFX5 (regulatory factor X5)
- RPLP2 (ribosomal protein lateral stalk subunit P2)
- RUVBL1 (RuvB like AAA ATPase 1)
- SAR1A (secretion associated Ras related GTPase 1A)
- SEPTIN6 (septin 6)
- SEPTIN9 (septin 9)
- SH3KBP1 (SH3 domain containing kinase binding protein 1)
- SHKBP1 (SH3KBP1 binding protein 1)
- SMC2 (structural maintenance of chromosomes 2)
- SNRPE (small nuclear ribonucleoprotein polypeptide E)
- SUB1 (SUB1 regulator of transcription)
- TBC1D5 (TBC1 domain family member 5)
- TLE3 (TLE family member 3, transcriptional corepressor)
- TRIM21 (tripartite motif containing 21)
- TRIM3 (tripartite motif containing 3)
- TTK (TTK protein kinase)
- TUBA1C (tubulin alpha 1c)
- TUBA3E (tubulin alpha 3e)
- TUBB (tubulin beta class I)
- TUBB2A (tubulin beta 2A class IIa)
- TUBB4B (tubulin beta 4B class IVb)
- TUBB6 (tubulin beta 6 class V)
- TUBB7P (tubulin beta 7 pseudogene)
- UBA52 (ubiquitin A-52 residue ribosomal protein fusion product 1)
- VARS1 (valyl-tRNA synthetase 1)
- WRNIP1 (WRN helicase interacting protein 1)
- XPO4 (exportin 4)
